Set: AURKA Activation by TPX2
Species: Homo sapiens
Database: Harmonizome dataset Reactome Pathways 2024
Link: https://reactome.org/PathwayBrowser/#/R-HSA-8854518
Set type: pathway
Association: protein-pathway associations from curated pathways
Measurement: association by literature curation

Genes (72):
ACTR1A, AKAP9, ALMS1, AURKA, CCP110, CDK1, CDK5RAP2, CEP131, CEP135, CEP152, CEP164, CEP192, CEP250, CEP290, CEP41, CEP43, CEP57, CEP63, CEP70, CEP72, CEP76, CEP78, CETN2, CKAP5, CLASP1,
CNTRL, CPAP, CSNK1D, CSNK1E, DCTN1, DCTN2, DCTN3, DYNC1H1, DYNC1I2, DYNLL1, HAUS1, HAUS2, HAUS3, HAUS4, HAUS5, HAUS6, HAUS7, HAUS8, HMMR, HSP90AA1, MAPRE1, NDE1, NEDD1, NEK2, NINL,
ODF2, OFD1, PAFAH1B1, PCM1, PCNT, PLK1, PLK4, PPP2R1A, PRKACA, PRKAR2B, SDCCAG8, SFI1, SSNA1, TPX2, TUBA1A, TUBA4A, TUBB, TUBB4A, TUBB4B, TUBG1, YWHAE, YWHAG
